hsa-miR-181c-5p
Homo sapiens, ENCORI (starBase), predicted sites supported by Argonaute CLIP-seq

Targets (2046):
AAK1, AASDHPPT, ABCD3, ABHD13, ABHD15, ABI1, ABI2, ABI3BP, AC005324.3, AC007687.1, AC008758.1, AC008770.4, AC010323.1, AC022415.2, AC055839.2, AC068547.1, AC068831.6, AC087289.3, AC087632.2, AC091959.1, AC132217.2, AC244197.3, ACAP2, ACBD3, ACER3,
ACLY, ACO1, ACOX3, ACSL1, ACSL3, ACSL4, ACTA2, ACVR1C, ACVR2A, ACVR2B, ACVRL1, ACYP1, ADAM19, ADAM9, ADAMTS1, ADAMTS19, ADAMTS5, ADAMTSL1, ADAR, ADARB1, ADAT2, ADCY1, ADCY9, ADGRL4, ADIPOR2,
ADM, ADO, AFAP1, AFF1, AFF4, AFG3L2, AFTPH, AGGF1, AGPAT3, AGPAT5, AGTRAP, AHCTF1, AHNAK, AHR, AIRIM, AK3, AKAP11, AKAP17A, AKAP6, AKAP9, AKIRIN1, AKIRIN2, AKT3, AL031777.2, AL049844.1,
AL353671.1, AL353795.4, AL358113.1, AL391628.1, AL445524.2, AL445685.3, AL592490.1, AL713999.1, ALB, ALDH3A2, ALDH9A1, ALG10, ALG10B, ALG11, ALG2, ALPK3, AMFR, AMMECR1, AMMECR1L, AMOTL1, ANAPC16, ANKFY1, ANKH, ANKRD13C, ANKRD27,
ANKRD28, ANKRD33B, ANKRD40, ANKRD50, ANKRD52, ANKS1B, ANO6, ANP32A, ANXA11, AP001931.2, AP1AR, AP1G1, AP3M1, API5, APLP2, APOL6, APOLD1, APPBP2, ARAP2, ARF3, ARF6, ARFGEF2, ARFIP1, ARHGAP17, ARHGAP18,
ARHGAP26, ARHGAP29, ARHGAP5, ARHGEF3, ARHGEF7, ARID2, ARID3B, ARID5B, ARIH1, ARK2N, ARL1, ARL2BP, ARL4A, ARL4D, ARL5A, ARL5B, ARL6IP1, ARL8B, ARMC10, ARMC8, ARMCX3, ARNT, ARNT2, ARRB2, ARRDC3,
ARRDC4, ARSJ, ASF1B, ASPH, ASXL2, ATF1, ATG2B, ATG5, ATL2, ATM, ATMIN, ATP11B, ATP11C, ATP13A3, ATP1A2, ATP1B1, ATP1B2, ATP2A2, ATP2B1, ATP2B2, ATP2B4, ATP5MC3, ATP6AP2, ATP6V1A, ATP8A1,
ATP8B1, ATP8B2, ATPAF1, ATRN, ATRNL1, ATXN3, AUTS2, AVL9, AZIN1, B4GALT1, BACE2, BAG4, BAZ1A, BAZ2A, BAZ2B, BBS7, BCAP29, BCAT1, BCL2, BCL2L2, BCL7A, BCLAF1, BEND3, BET1L, BHLHE40,
BICD2, BIRC5, BIRC6, BLCAP, BLOC1S2, BLOC1S4, BLOC1S6, BLTP3B, BMF, BMPR2, BNIP2, BPNT2, BRD1, BRI3BP, BRMS1L, BRWD1, BTBD1, BTBD10, BTBD3, BTG2, BTLA, BTN2A1, BUB3, BX470111.1, C11orf87,
C19orf12, C1orf52, C1RL, C2CD2, C2CD5, C2orf42, C2orf69, C5, C6orf62, C9orf72, C9orf85, CA12, CAB39, CABLES1, CACNB2, CACUL1, CACYBP, CALCRL, CALD1, CALM1, CALM2, CALM3, CALR, CALU, CAMK2G,
CAMSAP1, CAMSAP2, CAMTA1, CAMTA2, CANT1, CAPRIN1, CAPRIN2, CAPZA1, CAPZA2, CARD10, CARF, CARM1, CASC3, CASP2, CAVIN3, CBFA2T2, CBFA2T3, CBL, CBX4, CBX5, CBX7, CC2D2A, CCAR1, CCDC117, CCDC126,
CCDC6, CCDC85A, CCDC88C, CCL22, CCN1, CCN2, CCNB1, CCNG1, CCNJ, CCNK, CCSER2, CD2AP, CD46, CD48, CD59, CD69, CDADC1, CDC27, CDC40, CDC42BPA, CDC50A, CDC6, CDC73, CDCA4, CDH1,
CDH13, CDH17, CDH8, CDIPT, CDK17, CDK6, CDK8, CDKN1B, CDKN2AIP, CDKN3, CDR2, CDX2, CEBPA, CELF1, CEMIP, CEP120, CEP15, CEP350, CEP85L, CEP97, CETN3, CFL1, CGN, CHCHD7, CHD2,
CHD7, CHD9, CHKA, CHL1, CHM, CHMP2B, CHORDC1, CHP1, CHTF8, CIAO1, CILK1, CISH, CIT, CITED2, CLCC1, CLDND1, CLINT1, CLIP1, CLK3, CLSTN1, CMC4, CMTM4, CNDP1, CNNM2, CNOT11,
CNOT6, CNST, CNTN1, CNTRL, COA4, COG5, COIL, COL16A1, COL1A2, COL4A5, COL5A1, COL6A3, COLGALT1, COMMD8, COPA, COPS2, COQ10B, COQ8A, CORO1C, COX11, CPD, CPEB2, CPEB4, CPOX, CPSF6,
CPT1A, CREB1, CREB5, CREBL2, CREBRF, CREBZF, CRIM1, CRISPLD1, CRLF3, CRTC3, CRY2, CRYBG3, CSF2RB, CSNK1A1, CSNK1G1, CSNK1G3, CSNK2A2, CSRP3, CTDSP2, CTDSPL, CTNNA1, CTNND1, CUL4A, CUL5, CXADR,
CXCL12, CXCL2, CXCL5, CXXC5, DAAM1, DAB2IP, DARS1, DAZAP2, DBF4, DBT, DCAF16, DCAF4, DCAF5, DCAF6, DCBLD1, DCBLD2, DCLK1, DCN, DCP1A, DCP2, DCUN1D1, DDAH1, DDI2, DDIT4, DDX21,
DDX3X, DDX3Y, DDX47, DEF8, DEK, DENND11, DENND4C, DEPTOR, DERPC, DGCR2, DGKH, DHCR24, DIAPH1, DICER1, DIDO1, DIP2B, DIP2C, DIS3, DIXDC1, DLC1, DLD, DLGAP1, DMXL1, DMXL2, DNAAF5,
DNAJA4, DNAJB1, DNAJB14, DNAJB6, DNAJC10, DNAJC13, DNAJC5, DNAJC6, DNM3, DOCK10, DOCK4, DOP1A, DORIP1, DPAGT1, DPY19L1, DPYSL2, DR1, DRAM1, DSE, DSN1, DSTN, DTD2, DTX4, DUS4L-BCAP29, DUSP10,
DUSP22, DUSP3, DUSP5, DUSP6, DYNC1LI2, DYNLL2, DYNLRB1, DYRK2, E2F1, E2F5, E2F7, EEA1, EED, EEF1E1, EEF2K, EEIG1, EFCAB14, EGLN1, EGR1, EGR3, EHD1, EI24, EID1, EIF1, EIF1AX,
EIF2AK1, EIF2AK4, EIF2S3, EIF3F, EIF4A2, EIF4E2, EIF4EBP2, EIF5, ELAVL3, ELF2, ELN, ELOC, ELOVL5, ELOVL6, EMB, EMC1, EMP2, EMSY, ENAH, ENDOD1, ENOX2, ENPP1, ENTPD6, ENTPD7, ENTREP3,
EPB41, EPB41L3, EPB41L4B, EPC2, EPDR1, EPG5, EPHA2, EPHA4, EPHA7, EPS15, EPS8, ERBB4, EREG, ERF, ERLIN1, ERLIN2, ERO1A, ESR1, ETNK1, ETS1, EVI2A, EXOC5, EXOSC3, EXOSC6, EXTL2,
EYA3, F2R, FAABTP, FAM107A, FAM107B, FAM117A, FAM120AOS, FAM135A, FAM168B, FAM169A, FAM171A1, FAM219A, FAM222B, FAM234B, FAM3C, FAM43A, FAM91A1, FANCG, FAR1, FAS, FASTKD1, FBLIM1, FBN2, FBXL2, FBXL3,
FBXO11, FBXO28, FBXO33, FBXO34, FBXO45, FBXW11, FBXW2, FDFT1, FGD4, FGF2, FGFR3, FHIP1A, FHIP1B, FIGN, FIGNL2, FKBP1A, FKBP1C, FKBP4, FKTN, FLRT2, FLT1, FMNL2, FMNL3, FNBP1, FNBP4,
FNDC3B, FNIP1, FNIP2, FOS, FOXB1, FOXG1, FOXK2, FOXN2, FOXN3, FOXP1, FRAS1, FRAT2, FRMD8, FRS2, FRYL, FSAF1, FSTL1, FUBP3, FUCA1, FUT4, FUT9, FYRD1, FYTTD1, FZD6, G3BP1,
G3BP2, GABRA1, GABRA4, GAD2, GALNT10, GALNT11, GALNT2, GALNT4, GAPVD1, GAS1, GATA2, GATA6, GATAD2B, GATM, GCA, GCC2, GCNT4, GCOM1, GDA, GDAP2, GDI1, GFM1, GFOD1, GFPT1, GGA3,
GGCT, GGPS1, GHITM, GIGYF1, GIT1, GK5, GLB1, GLCCI1, GLDN, GLS, GLYR1, GMFB, GNA12, GNAI3, GNAQ, GNB4, GNL3L, GNS, GOLGA1, GOLGA7, GOLGA7B, GOLGA8A, GOLGA8B, GOLT1B, GOPC,
GOT1, GOT2, GPAT3, GPBP1, GPCPD1, GPM6A, GPR137B, GPR180, GPRC5B, GPX8, GRB10, GREB1L, GRK2, GRK3, GRM1, GSE1, GSKIP, GSTCD, GTF2E1, GTF3C4, GTPBP3, GTSE1, GUCY1A2, GXYLT1, H1-0,
H2AZ2, H3-3B, H3C4, H6PD, HAUS6, HCN2, HDIP1, HECA, HEG1, HELLS, HELZ, HERC4, HERPUD1, HEXIM1, HHIP, HIC2, HIF1AN, HIGD1A, HIGD2A, HINT3, HIPK1, HIPK2, HIPK3, HIVEP1, HLTF,
HMBOX1, HMBS, HMCN1, HMGA2, HMGB2, HMGCR, HMGCS1, HNRNPA3, HNRNPH1, HNRNPH3, HNRNPK, HNRNPU, HOXA11, HOXC8, HOXD1, HPS3, HPS5, HS2ST1, HSDL1, HSP90B1, HSPA13, HSPA4L, HSPA5, HSPH1, HUWE1,
HYCC2, HYOU1, ICE2, ICMT, ID4, IDH1, IDI1, IDS, IER2, IFIT1, IGDCC3, IGF2, IGF2BP2, IGF2BP3, IGFBP4, IGFBP5, IKBIP, IKZF5, IL1A, IL1RAP, IL6R, ILF3, IMPA1, ING5, INO80,
INO80C, INO80D, INPP4A, INPP5F, INSIG1, INSIG2, IPMK, IPO5, IPO7, IPO8, IPPK, IQCJ-SCHIP1, IQGAP1, IRF2BPL, IRF8, IRS2, ISCA1, ITCH, ITGA2, ITGA3, ITGB8, ITSN1, ITSN2, IVD, JADE1,
JARID2, JAZF1, JCAD, JDP2, JMJD1C, JPH1, JUN, KALRN, KANK1, KAT2B, KAT6A, KAT7, KATNBL1, KBTBD11, KBTBD6, KBTBD8, KCNA1, KCNB1, KCNJ10, KCNK5, KCNQ5, KCTD12, KCTD2, KCTD20, KCTD3,
KDELR2, KDM5A, KDR, KDSR, KHSRP, KIF1B, KIF2C, KIF3A, KIF3B, KIF5A, KIF5C, KITLG, KLC1, KLF11, KLF15, KLF3, KLF6, KLF9, KLHL15, KLHL2, KLHL24, KLHL3, KLHL42, KLHL5, KMT2A,
KMT2C, KMT2E, KPNA1, KPNA4, KPNA5, KPNA6, KPNB1, KRAS, KRIT1, KRTCAP2, L1CAM, L2HGDH, LAMC1, LAMP2, LAPTM4B, LARP4, LASP1, LATS2, LBR, LCLAT1, LCOR, LCP1, LDLR, LEMD3, LEPROT,
LGALSL, LIF, LIFR, LIMCH1, LIN28B, LIN7C, LLPH, LMAN1, LMBR1, LMBRD2, LNPEP, LNPK, LNX2, LONRF1, LONRF2, LOX, LPAR1, LPCAT1, LPCAT2, LPGAT1, LPL, LPP, LRBA, LRCH1, LRIG2,
LRP12, LRRC14, LRRC58, LRRC8A, LRRC8C, LRRC8D, LRRFIP1, LSG1, LTAP1, LTV1, LUC7L2, LYPD6, LYPLA2, LYRM1, MACIR, MADD, MAF, MAL2, MAN1A1, MAN2A1, MAP1B, MAP2, MAP2K1, MAP3K10, MAP3K2,
MAP3K21, MAP3K3, MAP3K8, MAP9, MAPK1, MAPK12, MAPK1IP1L, MAPK6, MAPKAPK3, MAPRE2, MARCHF6, MARCKS, MAT2A, MATR3, MAU2, MBLAC2, MBNL1, MBOAT2, MBP, MBTPS2, MCC, MCFD2, MCL1, MCUR1, MDM2,
ME2, MEAF6, MED13L, MED28, MED8, MEF2A, MEGF9, MET, METAP1, METAP2, METTL21A, MEX3A, MEX3B, MEX3C, MFAP3L, MFSD12, MFSD6, MGA, MGAT5, MIA3, MIB1, MICAL2, MICU3, MIDEAS, MIEF1,
MIER3, MIGA2, MINDY2, MINK1, MITF, MKLN1, MKNK2, MKRN1, MLEC, MLLT10, MME, MMP1, MMP14, MNX1, MOB3B, MOB4, MOBP, MOGS, MORC3, MOSPD2, MPP7, MRFAP1L1, MRPL19, MRPL34, MRPL38,
MRPL42, MRPL50, MRPS16, MRPS23, MRPS35, MS4A1, MS4A7, MSANTD3, MSANTD3-TMEFF1, MSI2, MTA1, MTAP, MTARC2, MTCH2, MTCL1, MTCL2, MTF2, MTMR12, MTMR2, MTMR6, MTMR9, MTR, MTURN, MTUS1, MTX2,
MTX3, MYBL1, MYCN, MYH10, MYL6, MYO1C, MYO5A, MYO9B, N4BP1, NAA20, NAA40, NAA50, NAAA, NAB1, NACC1, NACC2, NAMPT, NAP1L5, NAPB, NAT16, NBEA, NCALD, NCAPG2, NCAPH2, NCBP2,
NCKIPSD, NCOA1, NCOA7, NDC1, NDFIP2, NDRG2, NDUFA7, NDUFB5, NEBL, NECAB1, NEGR1, NEK7, NET1, NEXMIF, NFAT5, NFATC2, NFATC2IP, NFIB, NFYC, NHERF1, NHLRC2, NHLRC3, NIN, NIPA1, NIPAL2,
NKIRAS1, NLE1, NLK, NLRP1, NME6, NMT1, NNAT, NOG, NOS3, NOTCH2, NOVA1, NPM1, NPTN, NR1D2, NR2C2, NR2F2, NR3C1, NR6A1, NRAS, NRCAM, NRGN, NRP1, NSD2, NSMAF, NT5DC3,
NUAK2, NUCKS1, NUCLEOLIN, NUDT12, NUDT21, NUFIP2, NUS1, NXPH1, NXT2, OAS2, OBI1, ODF2L, OGT, ONECUT2, OPA3, ORMDL3, OSBP2, OSBPL1A, OSBPL3, OSBPL6, OSBPL8, OSTM1, OTUD1, OTUD4, OTUD6B,
OTULIN, P3R3URF-PIK3R3, PABIR2, PABPC1, PAFAH1B1, PAFAH1B2, PAG1, PAK2, PAK4, PALLD, PALS1, PAM, PAN3, PANK1, PANK3, PAPOLG, PAQR5, PARD6G, PATZ1, PAWR, PAX5, PAX9, PBRM1, PBX1, PCBP1,
PCDH20, PCDHA1, PCDHA10, PCDHA11, PCDHA12, PCDHA13, PCDHA2, PCDHA3, PCDHA4, PCDHA5, PCDHA6, PCDHA7, PCDHA8, PCDHA9, PCDHAC1, PCDHAC2, PCGF2, PCGF5, PCID2, PCLAF, PCNX4, PCYOX1, PDCD4, PDCL, PDE4DIP,
PDE5A, PDE7A, PDGFRA, PDGFRB, PDHX, PDIA6, PDIK1L, PDK1, PDK4, PDPK1, PDS5A, PEAK1, PEBP1, PEG10, PEG3, PELI1, PER2, PER3, PERP, PEX13, PEX2, PFKFB2, PGM2L1, PGR, PGRMC2,
PHACTR1, PHACTR2, PHACTR4, PHAF1, PHC3, PHF2, PHF20L1, PHF3, PHIP, PHLDA1, PHLPP2, PHTF2, PI4K2B, PIAS1, PIAS2, PIGW, PIGY, PIK3C2A, PIK3CB, PIK3R1, PIK3R3, PINX1, PIP4K2A, PIP4K2C, PITPNA,
PITPNB, PKD2, PKDCC, PKP2, PLAC8, PLAG1, PLAU, PLBD2, PLCB1, PLCL2, PLEK, PLEKHA1, PLEKHA3, PLEKHB2, PLEKHJ1, PLPP3, PLS3, PLXNC1, PMAIP1, PNISR, PNMA1, PNMA2, PNRC2, POC1B-GALNT4, PODXL,
POFUT1, POLR2K, POLR2M, POLR3K, POU2F1, POU2F2, PPA1, PPARA, PPAT, PPFIA1, PPHLN1, PPIL1, PPIP5K2, PPM1B, PPP1CB, PPP1R12B, PPP1R12C, PPP1R2, PPP1R3B, PPP1R3D, PPP1R9A, PPP2R2C, PPP2R5E, PPP3CB, PPP3R1,
PPP4R2, PPP6C, PRC1, PRCP, PRDM1, PRDM15, PRDM4, PRDX3, PRDX5, PREPL, PREX2, PRKAA2, PRKAG2, PRKAR2B, PRKCD, PRKCE, PRKCI, PRKX, PRLR, PROSER1, PROX1, PRP4K, PRPF40A, PRR13, PRRC2C,
PRTG, PRXL2C, PSAP, PSD3, PSEN1, PSIP1, PSMD10, PSPC1, PTAR1, PTBP2, PTBP3, PTGFRN, PTGR3, PTGS1, PTGS2, PTPDC1, PTPN3, PTPRD, PTPRE, PTPRT, PTX3, PUDP, PUM1, PURB, PVR,
PWWP2A, PXDN, PYURF, QDPR, QKI, QSER1, RAB10, RAB11A, RAB11FIP2, RAB15, RAB1B, RAB23, RAB3C, RAB3IL1, RAB3IP, RAB40B, RAB4A, RAB5A, RAB5IF, RAB8B, RABGAP1, RABGGTB, RAD21, RAD23B, RAD51AP1,
RAD51C, RAI1, RAI14, RAN, RANBP6, RAP1B, RAP1GDS1, RAP2A, RAPGEF4, RAPGEF5, RAPGEF6, RAPH1, RASA2, RASAL2, RASSF8, RBAK, RBBP7, RBIS, RBM12B, RBM14, RBM22, RBM25, RBM26, RBM27, RBM8A,
RBMS1, RBPJ, RCC2, RCN1, RCOR1, RDH10, RDX, RECK, REEP5, REPS2, RERE, RESF1, REST, RFC1, RFC3, RFK, RFLNB, RGL1, RGS1, RGS16, RGS5, RHOB, RHOU, RICTOR, RIF1,
RIGI, RIMKLB, RIOX2, RIT1, RLF, RLIM, RMI2, RNF10, RNF103, RNF11, RNF141, RNF146, RNF169, RNF217, RNF34, RNF38, RNF43, RNF6, RNF7, RNMT, ROR2, RORB, RPL13A, RPL15, RPL23,
RPL28, RPN2, RPRD1B, RPS27A, RPS6KA3, RPS6KB1, RPS6KC1, RPTOR, RRM1, RRP1B, RSF1, RTN3, RUBCN, S1PR1, SACM1L, SACS, SAMD4A, SAR1A, SASH1, SATB1, SAV1, SBK1, SBNO1, SC5D, SCAF11,
SCAMP2, SCARB2, SCD, SCD5, SCFD1, SCG5, SCHIP1, SCLT1, SCML1, SCOC, SCRN1, SDAD1, SEC16A, SEC24A, SEC24C, SECISBP2, SEL1L, SELENOI, SELENOK, SELENOT, SEMA3C, SENP1, SENP2, SEPTIN11, SEPTIN2,
SEPTIN8, SERINC1, SERP1, SERPINE1, SERPINI1, SERTAD2, SERTM1, SESN3, SETD5, SETD7, SETX, SF1, SFT2D1, SFT2D2, SFXN3, SGK1, SGPP1, SGSH, SGTB, SH2B3, SH3GLB1, SHC3, SHE, SHMT1, SHROOM3,
SIK2, SIK3, SIN3B, SIPA1L1, SIPA1L2, SIRT1, SIX4, SLAIN2, SLC10A7, SLC12A2, SLC16A6, SLC19A2, SLC1A3, SLC1A4, SLC20A1, SLC22A15, SLC25A24, SLC25A25, SLC25A36, SLC25A37, SLC25A4, SLC2A13, SLC2A14, SLC2A3, SLC30A1,
SLC30A10, SLC30A7, SLC31A1, SLC35A4, SLC35B4, SLC35D4, SLC35E1, SLC35G2, SLC35H1, SLC37A3, SLC38A1, SLC38A2, SLC39A10, SLC39A13, SLC39A14, SLC48A1, SLC4A10, SLC4A7, SLC5A3, SLC66A2, SLC6A6, SLC7A1, SLC7A11, SLC7A2, SLC9A2,
SLC9A3, SLC9A6, SLC9A8, SLC9D1, SLCO1A2, SLF2, SLITRK1, SLK, SLMAP, SMAD5, SMAD7, SMARCC2, SMC1A, SMC2, SMC4, SMCO4, SMCR8, SMG1, SMIM13, SMIM15, SMIM7, SMS, SMTN, SMYD1, SNIP1,
SNN, SNRNP200, SNTB2, SNX27, SNX4, SNX5, SNX9, SOAT1, SOCS3, SON, SORBS2, SORBS3, SORT1, SOS1, SOWAHA, SOX11, SOX13, SOX5, SOX6, SOX7, SOX9, SP1, SP3, SPAG1, SPAG9,
SPATA2, SPATS2, SPIN1, SPIRE1, SPOCK1, SPP1, SPRY2, SPRY4, SPTBN1, SPTLC1, SREBF2, SRGN, SRI, SRPK2, SRPRA, SRRM4, SRSF1, SRSF11, SRSF7, SRSF8, SS18L1, SSB, SSBP2, SSR3, SSX2IP,
ST6GALNAC5, ST7, ST8SIA3, ST8SIA4, STAG2, STAMBPL1, STARD4, STAU1, STAU2, STC2, STEAP3, STING1, STK38, STK4, STOM, STRN, STRN3, STT3B, STX12, STX2, STX3, STX6, STX7, STXBP5, STXBP6,
SUCLG2, SUGP2, SUGT1, SUMF1, SUMO3, SV2A, SVIP, SYN2, SYNE1, SYPL1, SYT4, TAB2, TAB3, TACC2, TADA1, TADA2B, TAF15, TAF1D, TAF2, TAF7, TAF8, TAFA2, TAGLN3, TAOK1, TARDBP,
TATDN3, TBC1D13, TBC1D14, TBC1D20, TBC1D2B, TBC1D31, TBC1D4, TBC1D5, TBC1D9, TBCA, TBL1X, TBL1XR1, TBPL1, TBX18, TCAIM, TCEANC, TCERG1, TCF4, TCF7L2, TCTN3, TEAD1, TENT4B, TENT5A, TET3, TFRC,
TGFBI, TGFBR1, TGFBR2, TGFBR3, TGFBRAP1, TGIF2, TGM2, THBS1, THBS4, THOC7, THSD1, THSD4, THUMPD1, TIAM1, TIMM17A, TIMM21, TIMMDC1, TIMP3, TJP2, TLCD4, TLE1, TLK1, TLL1, TM2D3, TM9SF3,
TM9SF4, TMCC1, TMCC3, TMED10, TMED4, TMED7, TMED9, TMEFF1, TMEM106B, TMEM115, TMEM123, TMEM127, TMEM135, TMEM165, TMEM167B, TMEM168, TMEM181, TMEM184C, TMEM196, TMEM203, TMEM245, TMEM255A, TMEM267, TMEM33, TMEM41A,
TMEM64, TMEM87B, TMEM9, TMEM94, TMF1, TMTC2, TMTC3, TMX3, TNFAIP1, TNFRSF10B, TNFRSF11B, TNFSF11, TNKS, TNPO1, TNRC6A, TNRC6B, TNS1, TNS3, TNS4, TOB2, TOGARAM1, TOM1L1, TOMM20, TOMM7, TOPBP1,
TOR1A, TOR1AIP2, TOX, TP53INP1, TPD52L2, TPM1, TPX2, TRAK1, TRAK2, TRANK1, TRAPPC10, TRAPPC13, TRAPPC2, TRIM2, TRIM22, TRIM23, TRIM3, TRIM33, TRIM44, TRIM71, TRMT10C, TRNP1, TRRAP, TSC22D2, TSG101,
TSLIG3B, TSPAN14, TSPAN5, TSPAN7, TTBK2, TTLL7, TTN, TTPAL, TTYH2, TUB, TULP4, TUSC3, TXNDC12, TXNRD1, U2SURP, UBA6, UBAC2, UBE2A, UBE2B, UBE2G1, UBE2J1, UBE2Q1, UBE2QL1, UBE2R2, UBE2W,
UBE4B, UBL3, UBP1, UBR3, UFD1, UGDH, UHMK1, ULK1, ULK2, UNC80, UNKL, URI1, URM1, USP15, USP33, USP42, USP8, USPL1, UTP14C, UTRN, VAPB, VBP1, VCAN, VCL, VCPIP1,
VEGFA, VEZF1, VGLL4, VHL, VIP, VKORC1L1, VMA21, VPS13A, VPS13C, VPS33B, VPS50, VRK3, VSNL1, WAPL, WASF1, WASL, WDFY1, WDFY3, WDR26, WDR35, WDR37, WDR7, WDR82, WHAMM, WNK1,
WNT10B, WNT9A, WSB1, WSB2, WTAP, WWC2, XIAP, XKR8, XPO1, XPO7, XRN1, YAP1, YME1L1, YOD1, YPEL5, YTHDC1, YTHDC2, YTHDF2, YTHDF3, YWHAB, YWHAG, YWHAZ, YY1, ZBED6, ZBTB11,
ZBTB20, ZBTB33, ZBTB34, ZBTB4, ZBTB40, ZBTB7A, ZBTB7B, ZC3H11A, ZC3H12C, ZC3H6, ZC3HAV1, ZCCHC14, ZCCHC2, ZCCHC3, ZDHHC17, ZDHHC18, ZDHHC3, ZDHHC7, ZEB1, ZFAND3, ZFAND5, ZFAND6, ZFP1, ZFP30, ZFP36L1,
ZFP36L2, ZFP37, ZFP62, ZFR, ZFYVE16, ZIC2, ZKSCAN1, ZMIZ1, ZMYM1, ZMYND11, ZMYND8, ZNF100, ZNF101, ZNF106, ZNF107, ZNF117, ZNF12, ZNF121, ZNF124, ZNF136, ZNF138, ZNF146, ZNF148, ZNF175, ZNF181,
ZNF184, ZNF207, ZNF212, ZNF217, ZNF229, ZNF232, ZNF24, ZNF253, ZNF254, ZNF257, ZNF26, ZNF264, ZNF266, ZNF267, ZNF268, ZNF274, ZNF281, ZNF286A, ZNF292, ZNF302, ZNF326, ZNF329, ZNF33A, ZNF33B, ZNF35,
ZNF350, ZNF367, ZNF37A, ZNF382, ZNF417, ZNF419, ZNF426, ZNF436, ZNF441, ZNF442, ZNF443, ZNF468, ZNF480, ZNF493, ZNF506, ZNF510, ZNF512B, ZNF527, ZNF536, ZNF544, ZNF546, ZNF547, ZNF551, ZNF561, ZNF562,
ZNF567, ZNF570, ZNF571, ZNF585A, ZNF586, ZNF592, ZNF594, ZNF618, ZNF626, ZNF627, ZNF638, ZNF639, ZNF644, ZNF652, ZNF655, ZNF664, ZNF669, ZNF675, ZNF680, ZNF701, ZNF704, ZNF708, ZNF709, ZNF714, ZNF717,
ZNF721, ZNF724, ZNF737, ZNF770, ZNF776, ZNF780A, ZNF780B, ZNF791, ZNF799, ZNF800, ZNF823, ZNF83, ZNF84, ZNF841, ZNF844, ZNF850, ZNF91, ZNF92, ZNRF2, ZNRF3, ZZZ3
